meiotic DNA recombinase assembly
Macaca mulatta, Gene Ontology annotations

During meiosis, the aggregation, arrangement and bonding together of strand exchange proteins (recombinases) to form higher order oligomers on single-stranded DNA.

Identifier: GO:0000707
Parent terms: is a DNA recombinase assembly; is a meiosis I cell cycle process
Aspect: biological process
Evidence codes: IBA biological aspect of ancestor

Genes annotated directly (1):
- RAD51C (RAD51 paralog C): involved in, IBA
